Organism: Caenorhabditis elegans
Source: TransmiR v3, ChIP-seq

Level 1: binding at a predicted promoter (1):
- cel-mir-249

Transcription factor: nhr-12 (Nuclear hormone receptor family member nhr-12;Nuclear receptor)
